Gene set: ago3
Organism: Homo sapiens
Source: Harmonizome dataset GeneRIF Biological Term Annotations
Set type: biological term
Association: gene-biological term associations from literature-supported statements describing functions of genes
Measurement: association by literature curation
argonaute RISC catalytic component 3. This gene encodes a member of the Argonaute family of proteins which play a role in RNA interference. The encoded protein is highly basic, contains a PAZ domain and a PIWI domain, and may play a role in short-interfering-RNA-mediated gene silencing. This gene is located on chromosome 1 in a tandem cluster of closely related family members including argonaute 4 and eukaryotic translation initiation factor 2C, 1. Two transcript variants encoding distinct isoforms have been identified for this gene. [provided by RefSeq, Jul 2008] (NCBI Entrez Gene Database, 192669)

Genes (5):
- MIRLET7A3 (microRNA let-7a-3)
- AGO2 (argonaute RISC catalytic component 2)
- AGO4 (argonaute RISC component 4)
- AGO3 (argonaute RISC catalytic component 3)
- AGO1 (argonaute RISC component 1)
